Organism: Rattus norvegicus
Source: Gene Ontology annotations
Aspect: biological process
Evidence codes: IBA biological aspect of ancestor; IEA electronic annotation; ISO sequence orthology; ISS sequence or structural similarity

Genes annotated directly (11):
- Got2 (glutamic-oxaloacetic transaminase 2): involved in, ISS; IEA
- Bloc1s6 (biogenesis of lysosomal organelles complex 1 subunit 6): involved in, IEA
- Aldh18a1 (aldehyde dehydrogenase 18 family, member A1): involved in, IEA; ISO
- Got1 (glutamic-oxaloacetic transaminase 1): involved in, ISS; IEA
- Tat (tyrosine aminotransferase): involved in, ISS; IEA; ISO
- Ggt1 (gamma-glutamyltransferase 1): involved in, ISS; ISO
- Nags (N-acetylglutamate synthase): acts upstream of or within, ISO | involved in, IBA
- Dglucy (D-glutamate cyclase): involved in, IBA; IEA; ISO
- Gclm: involved in, ISS; IEA; ISO
- Aldh5a1 (aldehyde dehydrogenase 5 family, member A1): acts upstream of or within, ISO
- Gclc (glutamate-cysteine ligase, catalytic subunit): involved in, IEA; ISO

Further genes annotated to more specific terms (15):
- Folh1 (folate hydrolase 1)
- Oat (ornithine aminotransferase)
- Pycr2 (pyrroline-5-carboxylate reductase 2)
- Glul (glutamate-ammonia ligase)
- Rimkla (ribosomal modification protein rimK-like family member A)
- Abat (4-aminobutyrate aminotransferase)
- Rimklbl1 (ribosomal modification protein rimK-like family member B like 1)
- Gad2
- Aldh1a1 (aldehyde dehydrogenase 1 family, member A1)
- Asl (argininosuccinate lyase)
- Gls (glutaminase)
- Pycr1 (pyrroline-5-carboxylate reductase 1)
- Gad1
- Glud1
- Rimklb (ribosomal modification protein rimK-like family member B)

GO term: glutamate metabolic process
The chemical reactions and pathways involving glutamate, the anion of 2-aminopentanedioic acid.
Identifier: GO:0006536
Synonyms: glutamate metabolism; glutamic acid metabolic process; glutamic acid metabolism
Parent terms: is a amino acid metabolic process; is a dicarboxylic acid metabolic process
Child terms with annotated genes: L-glutamate catabolic process (11); GABA shunt (5); ammonia assimilation cycle (1); L-glutamate biosynthetic process (5)
